Organism: Homo sapiens
Source: Harmonizome dataset HPO Gene-Disease Associations
Set type: phenotype
Association: gene-phenotype associations by mapping disease genes to disease phenotypes
Measurement: association by data aggregation

Genes (49):
- A2ML1 (alpha-2-macroglobulin like 1)
- ABCC9 (ATP binding cassette subfamily C member 9)
- ACTB (actin beta)
- ACTG1 (actin gamma 1)
- ALDOA (aldolase, fructose-bisphosphate A)
- ANKRD11 (ankyrin repeat domain 11)
- B3GAT3 (beta-1,3-glucuronyltransferase 3)
- BRAF (B-Raf proto-oncogene, serine/threonine kinase)
- CHRNG (cholinergic receptor nicotinic gamma subunit)
- CREBBP (CREB binding lysine acetyltransferase)
- EFNB1 (ephrin B1)
- EPHX1 (epoxide hydrolase 1)
- GDF3 (growth differentiation factor 3)
- GDF6 (growth differentiation factor 6)
- GNE (glucosamine (UDP-N-acetyl)-2-epimerase/N-acetylmannosamine kinase)
- HDAC8 (histone deacetylase 8)
- HNF1B (HNF1 homeobox B)
- IRX5 (iroquois homeobox 5)
- KAT6B (lysine acetyltransferase 6B)
- KCNJ8 (potassium inwardly rectifying channel subfamily J member 8)
- KRAS (KRas proto-oncogene, GTPase)
- LHX1 (LIM homeobox 1)
- LRP5 (LDL receptor related protein 5)
- MAP2K1 (mitogen-activated protein kinase kinase 1)
- MAP2K2 (mitogen-activated protein kinase kinase 2)
- MEOX1 (mesenchyme homeobox 1)
- NF1 (neurofibromin 1)
- NIPBL (NIPBL cohesin loading factor)
- NRAS (NRAS proto-oncogene, GTPase)
- PEPD (peptidase D)
- PHF8 (PHD finger protein 8)
- PTPN11 (protein tyrosine phosphatase non-receptor type 11)
- RAB3GAP1 (RAB3 GTPase activating protein catalytic subunit 1)
- RAB3GAP2 (RAB3 GTPase activating non-catalytic protein subunit 2)
- RAD21 (RAD21 cohesin complex component)
- RAF1 (Raf-1 proto-oncogene, serine/threonine kinase)
- RIT1 (Ras like without CAAX 1)
- SHOC2 (SHOC2 leucine rich repeat scaffold protein)
- SMC1A (structural maintenance of chromosomes 1A)
- SMC3 (structural maintenance of chromosomes 3)
- SOS1 (SOS Ras/Rac guanine nucleotide exchange factor 1)
- SPRED1 (sprouty related EVH1 domain containing 1)
- SRCAP (Snf2 related CREBBP activator protein)
- TBX6 (T-box transcription factor 6)
- TFAP2A (transcription factor AP-2 alpha)
- TMCO1 (transmembrane and coiled-coil domains 1)
- UBE2A (ubiquitin conjugating enzyme E2 A)
- WASHC5 (WASH complex subunit 5)
- ZDHHC15 (zDHHC palmitoyltransferase 15)

Set: low posterior hairline
Hair on the neck extends more inferiorly than usual. (Human Phenotype Ontology, HP_0002162)
Link: http://compbio.charite.de/hpoweb/showterm?id=HP:0002162
